# epithelial fluid transport

Organism: Sus scrofa
Source: Gene Ontology annotations
Aspect: biological process
Evidence codes: IEA electronic annotation

The directed movement of fluid across epithelia.

Genes annotated directly (1):
- ITPR1 (inositol 1,4,5-trisphosphate receptor type 1): involved in, IEA

Further genes annotated to more specific terms (4):
SLC5A1, AQP1, PKP1, CFTR

Identifier: GO:0042045
Parent terms: is a fluid transport; is a transepithelial transport
Child terms with annotated genes: transepithelial water transport (4)
